Organism: Rattus norvegicus
Source: Alliance of Genome Resources disease annotations
Evidence codes: IEA electronic annotation

Associated genes (1):
- Kmt2c (lysine methyltransferase 2C): implicated via orthology, IEA based on KMT2C (Hsa), trr (Dme)

Disease: Kleefstra syndrome 2
A Kleefstra syndrome that is characterized by delayed psychomotor development, variable intellectual disability, and mild dysmorphic features and has material basis in heterozygous mutation in the KMT2C gene on chromosome 7q36.
Identifier: DOID:0080598
Synonyms: KLEFS2; KMT2C-RELATED CONDITION; KMT2C-RELATED DISORDERS; KMT2C-RELATED NDD
Parent terms: is a autosomal dominant disease; is a Kleefstra syndrome; is a Musculoskeletal Abnormalities
